DNA recombinase assembly
Nakaseomyces glabratus CBS 138, Gene Ontology annotations

The aggregation, arrangement and bonding together of strand exchange proteins (recombinases) into higher order oligomers on single-stranded DNA.

Identifier: GO:0000730
Synonyms: Rad51 nucleoprotein filament formation
Parent terms: is a protein-DNA complex assembly; is a DNA repair complex assembly; part of double-strand break repair via synthesis-dependent strand annealing
Aspect: biological process
Evidence codes: IEA electronic annotation

Genes annotated directly (2):
- CAGL0I05544g: acts upstream of or within, IEA
- DMC1 (recombinase DMC1): acts upstream of or within, IEA
